Relations of Homo sapiens UQCR11 in curated interaction databases, through Pathway Commons

UQCR11 interacts with ARGLU1 (BioGRID) [PMID 33961781]; BECN1 (HPRD) [PMID 17589504]; BRD4 (BioGRID) [PMID 33961781]; CACTIN (BioGRID) [PMID 33961781]; CDK11B (BioGRID) [PMID 33961781]; CDK12 (BioGRID) [PMID 33961781]; CWC25 (BioGRID) [PMID 33961781]; DCAF13 (BioGRID) [PMID 33961781]; DDX46 (BioGRID) [PMID 33961781]; DIDO1 (BioGRID) [PMID 33961781]; DNTTIP2 (BioGRID) [PMID 33961781]; ESCO2 (BioGRID) [PMID 33961781]; ESF1 (BioGRID) [PMID 33961781]; H2AX (BioGRID) [PMID 33961781]; INTS13 (BioGRID) [PMID 33961781]; INTS6 (BioGRID) [PMID 33961781]; KNOP1 (BioGRID) [PMID 33961781]; KSR1 (BioGRID) [PMID 36736316]; LEMD2 (BioGRID) [PMID 33961781]; LRCH3 (BioGRID) [PMID 33961781]; LSG1 (BioGRID) [PMID 33961781]; MPRIP (BioGRID) [PMID 33961781]; NNT (BioGRID) [PMID 22939629]; NSRP1 (BioGRID) [PMID 33961781]; PCNA (IntAct) [PMID 26030842].
UQCR11 interacts with PHF3 (BioGRID) [PMID 33961781]; PRPF38A (BioGRID) [PMID 33961781]; PRPF38B (BioGRID) [PMID 33961781]; PRRC2A (BioGRID) [PMID 33961781]; PTGES2 (BioGRID) [PMID 22939629]; RAI14 (BioGRID) [PMID 33961781]; RBM15B (BioGRID) [PMID 33961781]; RBMXL1 (BioGRID) [PMID 33961781]; RBMXL2 (BioGRID) [PMID 33961781]; RP9 (BioGRID) [PMID 33961781]; RRP36 (BioGRID) [PMID 33961781]; RSRC1 (BioGRID) [PMID 33961781]; RSRC2 (BioGRID) [PMID 33961781]; SAFB2 (BioGRID) [PMID 33961781]; SCAF11 (BioGRID) [PMID 33961781]; SFSWAP (BioGRID) [PMID 33961781]; SLTM (BioGRID) [PMID 33961781]; SNIP1 (BioGRID) [PMID 33961781]; SNRNP27 (BioGRID) [PMID 33961781]; TJP2 (BioGRID) [PMID 33961781]; UQCRQ (BioGRID) [PMID 22939629]; UTP11 (BioGRID) [PMID 33961781]; VRK3 (BioGRID) [PMID 33961781]; WDR46 (BioGRID) [PMID 33961781]; WNT2 (IntAct/BioGRID) [PMID 21988832].
UQCR11 interacts with YLPM1 (BioGRID) [PMID 33961781]; ZC3H13 (BioGRID) [PMID 33961781]; ZC3H4 (BioGRID) [PMID 33961781].
UQCR11 is affected by Fe2S2 iron-sulfur cluster (IntAct) [PMID 10066163, 14681455, 16937356, 28844695].
UQCR11 is in a complex with CYC1 (IntAct) [PMID 10066163, 14681455, 16937356, 28844695]; MT-CYB (IntAct) [PMID 10066163, 14681455, 16937356, 28844695]; UQCR10 (IntAct) [PMID 10066163, 14681455, 16937356, 28844695]; UQCRB (IntAct) [PMID 10066163, 14681455, 16937356, 28844695]; UQCRC1 (IntAct) [PMID 10066163, 14681455, 16937356, 28844695]; UQCRC2 (IntAct) [PMID 10066163, 14681455, 16937356, 28844695]; UQCRH (IntAct) [PMID 10066163, 14681455, 16937356, 28844695]; UQCRQ (IntAct) [PMID 10066163, 14681455, 16937356, 28844695].